Troponin c isoforms (TPNC)
Drosophila melanogaster, FlyBase gene groups

Identifier: FBgg0001547
Parent terms: subgroup of Troponin complex subunits (TPN-C)

Members (5):
- TpnC25D (Troponin C at 25D)
- TpnC4 (Troponin C isoform 4)
- TpnC41C (Troponin C at 41C)
- TpnC47D (Troponin C at 47D)
- TpnC73F (Troponin C at 73F)
